Organism: Mus musculus
Source: MSigDB 2026.2.Mm, Mammalian Phenotype Ontology

Members (27):
- Abca3 (ATP-binding cassette, sub-family A member 3)
- Agrn (agrin)
- Anp32b (acidic nuclear phosphoprotein 32 family member B)
- Borcs5 (BLOC-1 related complex subunit 5)
- Cdk10 (cyclin dependent kinase 10)
- Clec1b (C-type lectin domain family 1, member b)
- Dph1 (diphthamide biosynthesis 1)
- Ezh2 (enhancer of zeste 2 polycomb repressive complex 2 subunit)
- Fstl1 (follistatin-like 1)
- Gskip (GSK3B interacting protein)
- Hat1 (histone aminotransferase 1)
- Hhip (Hedgehog-interacting protein)
- Igf1 (insulin-like growth factor 1)
- Lhx4 (LIM homeobox protein 4)
- Madd (MAP-kinase activating death domain)
- Mnx1 (motor neuron and pancreas homeobox 1)
- Mrap (melanocortin 2 receptor accessory protein)
- Mymx (myomixer, myoblast fusion factor)
- Nabp2 (nucleic acid binding protein 2)
- Nedd4l (neural precursor cell expressed, developmentally down-regulated gene 4-like)
- Rc3h1 (RING CCCH (C3H) domains 1)
- Slc32a1 (solute carrier family 32 (GABA vesicular transporter), member 1)
- Snx5 (sorting nexin 5)
- Srsf5 (serine and arginine-rich splicing factor 5)
- Stac3 (SH3 and cysteine rich domain 3)
- Syk (spleen tyrosine kinase)
- Wt1 (WT1 transcription factor)

Gene list: MP_PRIMARY_ATELECTASIS
nonexpansion of the lungs after birth, seen in stillborn organisms and in live born animals that do not establish respiration
Exact source: MP:0010819
